Organism: Arabidopsis thaliana
Source: AGRIS AtRegNet

Confirmed direct targets, activated (1):
- CESA4 (cellulose synthase A4)

Transcription factor: AGL56 (AT1G60880)
